Gene list: bacteriuria
Species: Homo sapiens
Database: Harmonizome dataset GAD Gene-Disease Associations
Description: A urinary system disease which consists of the presence of bacteria in urine. (Human Disease Ontology, DOID_1412)
Set type: disease
Association: gene-disease associations curated from genetic association studies
Measurement: genetic association by data aggregation from genome-wide association and other genetic association studies

Genes (7):
CXCR1, CXCR2, TIRAP, TLR1, TLR2, TLR4, TLR5
